GO term: regulation of phagocytosis
Species: Caenorhabditis elegans
Database: Gene Ontology annotations
Description: Any process that modulates the frequency, rate or extent of phagocytosis, the process in which phagocytes engulf external particulate material.
Identifier: GO:0050764
Parent terms: is a regulation of endocytosis
Regulates: regulates phagocytosis
Child terms with annotated genes: negative regulation of phagocytosis (7); positive regulation of phagocytosis (16); regulation of phagocytosis, engulfment (25); regulation of apoptotic cell clearance (18)
Aspect: biological process
Evidence codes: IMP mutant phenotype; ISS sequence or structural similarity

Genes annotated directly (2):
- ced-10 (Ras-related protein ced-10): involved in, IMP PMID:10707082
- sphk-1 (Sphingosine kinase 1): involved in, ISS

Further genes annotated to more specific terms (24):
- abi-1 (SH3 domain-containing protein)
- abl-1 (F-actin binding domain-containing protein;Tyrosine-protein kinase;Tyrosine-protein kinase abl-1)
- ced-1 (Cell death abnormality protein 1)
- ced-12 (Cell death abnormality protein 12)
- ced-2 (Cell death abnormality protein 2;SH3 domain-containing protein)
- ced-6 (Cell death protein 6)
- ced-7 (ABC transporter ced-7;ABC transporter domain-containing protein)
- gsk-3 (Glycogen synthase kinase-3)
- jph-1 (Junctophilin-1)
- mom-5 (Protein mom-5)
- mtm-1 (Phosphatidylinositol-3,5-bisphosphate 3-phosphatase mtm-1)
- mtm-3 (Phosphatidylinositol-3,5-bisphosphate 3-phosphatase MTMR3)
- ndk-1 (Nucleoside diphosphate kinase)
- nrf-5 (Nose resistant to fluoxetine protein 5)
- pat-2 (Integrin alpha pat-2)
- pdr-1 (E3 ubiquitin-protein ligase parkin;RBR-type E3 ubiquitin transferase;Ubiquitin-like domain-containing protein)
- piki-1 (Phosphatidylinositol 3-kinase piki-1)
- srgp-1 (Rho-GAP domain-containing protein)
- stim-1 (Stromal interaction molecule 1)
- swan-1 (WD_REPEATS_REGION domain-containing protein)
- tat-1 (Phospholipid-transporting ATPase tat-1)
- uig-1 (PH domain-containing protein;Protein vav)
- unc-112 (Protein unc-112)
- vps-34 (Phosphatidylinositol 3-kinase catalytic subunit type 3)
